ferritin complex
Pseudomonas aeruginosa PAO1, Gene Ontology annotations

A protein complex that binds iron and acts as a major iron storage system. There are three major subclasses of ferritins: the classical ferritins (Ftn), the heme-containing bacterioferritins (Bfr) and the DNA-binding proteins from starved cells (Dps). Ftn and Bfr are made of 24 subunits, whereas Dps are smaller with 12 subunits. Ftn is found in most kindoms, while Bfr and Dps are restricted to prokaryotes.

Identifier: GO:0070288
Parent terms: is a protein-containing complex
Aspect: cellular component
Evidence codes: IDA direct assay

Genes annotated directly (1):
- bfrB (bacterioferritin): part of, IDA PMID:20067302
